congenital malabsorptive diarrhea 4
Homo sapiens, GenCC gene-disease validity submissions

Identifier: MONDO:0012479

Genes (1):
- NEUROG3 (neurogenin 3): strong (autosomal recessive, Genomics England PanelApp); strong (autosomal recessive, Labcorp Genetics (formerly Invitae)) PMID:2137817 PMID:10677506; supportive (autosomal recessive, Orphanet) PMID:16855267; strong (autosomal recessive, PanelApp Australia) PMID:16855267 PMID:21490072
